Organism: Homo sapiens
Source: MSigDB 2026.2.Hs, GO molecular function

Members (16):
BARD1 BRCA1 DTX3L G2E3 HLTF HUWE1 MSL2 PCGF3 PCGF5 PHF7 RNF168 RNF2 RNF20 TRIM37 UBR2 UHRF1

Gene set: GOMF_HISTONE_UBIQUITIN_LIGASE_ACTIVITY
histone ubiquitin ligase activity
Exact source: GO:0140852
